Pathway: Iron uptake and transport
Species: Rattus norvegicus
Database: Reactome, Enrichment Map gene sets
Identifier: R-RNO-917937.1
Note: members projected from human orthologs

Genes (57):
- Abcg2 (ATP binding cassette subfamily G member 2)
- Aco1 (aconitase 1)
- Atp6ap1 (ATPase H+ transporting accessory protein 1)
- Atp6v0a1 (ATPase H+ transporting V0 subunit a1)
- Atp6v0a4 (ATPase H+ transporting V0 subunit a4)
- Atp6v0b (ATPase H+ transporting V0 subunit B)
- Atp6v0c (ATPase H+ transporting V0 subunit C)
- Atp6v0d1 (ATPase H+ transporting V0 subunit D1)
- Atp6v0d2 (ATPase H+ transporting V0 subunit D2)
- Atp6v0e1 (ATPase H+ transporting V0 subunit e1)
- Atp6v0e2 (ATPase, H+ transporting V0 subunit e2)
- Atp6v1a (ATPase H+ transporting V1 subunit A)
- Atp6v1b1 (ATPase H+ transporting V1 subunit B1)
- Atp6v1b2 (ATPase H+ transporting V1 subunit B2)
- Atp6v1c1 (ATPase H+ transporting V1 subunit C1)
- Atp6v1c2 (ATPase H+ transporting V1 subunit C2)
- Atp6v1d (ATPase H+ transporting V1 subunit D)
- Atp6v1e1 (ATPase H+ transporting V1 subunit E1)
- Atp6v1e2 (ATPase H+ transporting V1 subunit E2)
- Atp6v1f (ATPase H+ transporting V1 subunit F)
- Atp6v1g1 (ATPase H+ transporting V1 subunit G1)
- Atp6v1g2 (ATPase H+ transporting V1 subunit G2)
- Atp6v1g3 (ATPase H+ transporting V1 subunit G3)
- Atp6v1h (ATPase H+ transporting V1 subunit H)
- Cand1 (cullin-associated and neddylation-dissociated 1)
- Cp (ceruloplasmin)
- Cul1 (cullin 1)
- Cybrd1 (cytochrome b reductase 1)
- Fbxl5 (F-box and leucine-rich repeat protein 5)
- Fth1 (ferritin heavy chain 1)
- Fth1-ps5 (ferritin heavy chain 1, pseudogene 5)
- Ftl1 (ferritin light chain 1)
- Ftl1l2 (ferritin light chain 1 like 2)
- Ftmt (ferritin mitochondrial)
- Heph (hephaestin)
- Hfe (homeostatic iron regulator)
- Hmox1 (heme oxygenase 1)
- Hmox2 (heme oxygenase 2)
- Ireb2 (iron responsive element binding protein 2)
- Lcn2 (lipocalin 2)
- Mcoln1 (mucolipin TRP cation channel 1)
- Nedd8 (NEDD8 ubiquitin like modifier)
- Rps27a (ribosomal protein S27a)
- Skp1 (S-phase kinase-associated protein 1)
- Slc11a2 (solute carrier family 11 member 2)
- Slc22a17 (solute carrier family 22, member 17)
- Slc40a1 (solute carrier family 40 member 1)
- Slc46a1 (solute carrier family 46 member 1)
- Steap3 (STEAP3 metalloreductase)
- Steap4 (STEAP4 metalloreductase)
- Tcirg1 (T-cell immune regulator 1, ATPase H+ transporting V0 subunit A3)
- Tf (transferrin)
- Tfr2 (transferrin receptor 2)
- Tfrc (transferrin receptor)
- Ubb (ubiquitin B)
- Ubbl1 (ubiquitin B like 1)
- Ubc (ubiquitin C)
